Set: TG(16:0/18:3(9Z,12Z,15Z)/22:6(4Z,7Z,10Z,13Z,16Z,19Z))
Species: Homo sapiens
Database: Harmonizome dataset HMDB Metabolites of Enzymes
Link: http://www.hmdb.ca/metabolites/HMDB44499
Set type: metabolite
Association: protein-metabolite associations by manual literature curation
Measurement: association by literature curation

Genes (34):
APOA1, APOA4, APOA5, APOB, APOC3, APOE, CD36, CEL, CES1, CETP, CPT1A, CPT1B, CPT2, DGAT1, DGAT2, LIPA, LIPC, LIPE, LIPF, LIPG, LPL, MGLL, MOGAT1, MOGAT2, MOGAT3,
MTTP, P4HB, PLB1, PNLIP, PNLIPRP1, PNLIPRP2, PNPLA3, PNPLA4, SLC27A1
